Disease: achondrogenesis type IB
Species: Drosophila melanogaster
Database: Alliance of Genome Resources disease annotations
Description: An achondrogenesis that has material basis in mutation in the SLC26A2 gene which results in umbilical or inguinal hernia and a prominent rounded abdomen.
Identifier: DOID:0080055
Synonyms: ACG1B; achondrogenesis, Fraccaro type; achondrogenesis type 1B; Fraccaro achondrogenesis
Parent terms: is a autosomal recessive disease; is a achondrogenesis; is a achondroplasia
Evidence codes: IEA electronic annotation

Associated genes (1):
- Prestin (prestin): implicated via orthology, IEA based on SLC26A2 (Hsa)
